ONDANSETRON HYDROCHLORIDE
Homo sapiens, DGIdb

Targets (19):
- ABCB1 (ATP binding cassette subfamily B member 1): PharmGKB
- CYP2D6 (cytochrome P450 family 2 subfamily D member 6 (gene/pseudogene)): FDA
- CYP3A4 (cytochrome P450 family 3 subfamily A member 4): PharmGKB
- CYP3A5 (cytochrome P450 family 3 subfamily A member 5): PharmGKB
- GSR (glutathione-disulfide reductase): NCI
- HTR2A (5-hydroxytryptamine receptor 2A): NCI
- HTR3A (5-hydroxytryptamine receptor 3A): inhibitor; ChEMBL, TEND, TTD, TdgClinicalTrial
- PPY (pancreatic polypeptide): NCI
- SLC5A7 (solute carrier family 5 member 7): DTC
- SLC6A4 (solute carrier family 6 member 4): PharmGKB
- UGT1A1 (UDP glucuronosyltransferase family 1 member A1): PharmGKB
- UGT1A10 (UDP glucuronosyltransferase family 1 member A10): PharmGKB
- UGT1A3 (UDP glucuronosyltransferase family 1 member A3): PharmGKB
- UGT1A4 (UDP glucuronosyltransferase family 1 member A4): PharmGKB
- UGT1A5 (UDP glucuronosyltransferase family 1 member A5): PharmGKB
- UGT1A6 (UDP glucuronosyltransferase family 1 member A6): PharmGKB
- UGT1A7 (UDP glucuronosyltransferase family 1 member A7): PharmGKB
- UGT1A8 (UDP glucuronosyltransferase family 1 member A8): PharmGKB
- UGT1A9 (UDP glucuronosyltransferase family 1 member A9): PharmGKB
